Organism: Homo sapiens
Source: GenCC gene-disease validity submissions

Genes (1):
- TCF20 (transcription factor 20): definitive (autosomal dominant, ClinGen) PMID:25228304 PMID:25613900; strong (autosomal dominant, Illumina) PMID:25228304 PMID:25613900; strong (autosomal dominant, Labcorp Genetics (formerly Invitae)) PMID:25228304 PMID:27436265; strong (autosomal dominant, PanelApp Australia) PMID:25228304 PMID:30739909; 1 more

Disease: developmental delay with variable intellectual impairment and behavioral abnormalities
Identifier: MONDO:0032745
